Organism: Homo sapiens
Source: Harmonizome dataset DISEASES Text-mining Gene-Disease Association Evidence Scores
Set type: disease
Association: gene-disease associations from automated text-mining of biomedical literature
Measurement: association by text-mining

Genes (72):
GNB1L EREG EIF4A1 CENPH LVRN TUBE1 IFIT3 PRKAA2 LGALS7B AREG RND3 ONECUT3 PRAMEF20 POLD1 CDH1 LGALS8 TP53 SMUG1 MMP8 IFIT1 IFITM1 SCN10A ALS2 CD6 FDFT1
LSS CDC25B GYPA EGFR SETD1A UMPS PPP4C CDH2 LGALS7 CD22 MIR210 DAP LGALS1 FDPS C1R SLC29A1 CDKN1A PTN B4GALT5 ENG TOP2A SERPINB3 ADH1B TOP3A ALB
MET LGALS3 C1S CFB JUN TWIST1 ALDH2 ZNF135 SLC5A7 CDKN2A MTOR AVP BAX MMP12 F12 SART1 DVL3 MX1 FOS NANOG CD44 NGFR

Gene list: hypopharynx cancer
A pharynx cancer that is located_in the hypopharynx. (Human Disease Ontology, DOID_8533)
